# GO0008277 regulation of g protein coupled receptor protein signaling pathway

Organism: Mus musculus
Source: miEAA, miRWalk GO mature

microRNAs (14):
mmu-miR-181a-5p, mmu-miR-362-5p, mmu-miR-30e-5p, mmu-miR-223-3p, mmu-miR-26a-5p, mmu-miR-301b-3p, mmu-miR-425-5p, mmu-miR-7b-5p, mmu-miR-340-5p, mmu-miR-19b-3p, mmu-miR-124-3p, mmu-miR-758-3p, mmu-miR-297a-5p, mmu-let-7b-5p
